Disease: dengue disease
Species: Mus musculus
Database: Alliance of Genome Resources disease annotations
Description: A viral infectious disease that results in infection, has material basis in Dengue virus (Orthoflavivirus denguei), which are transmitted by Aedes mosquito bite. The infection has symptom fever, has symptom severe headache, has symptom severe pain behind the eyes, has symptom joint pain, has symptom muscle and bone pain, has symptom rash, and has symptom mild bleeding.
Identifier: DOID:12205
Synonyms: Break Bone Fever; Breakbone Fever; Classical Dengue; Classical Dengue Fever; classic dengue; dengue
Parent terms: is a Flavivirus Infections; is a Viral Hemorrhagic Fevers; is a Arbovirus Infections
Child terms with annotated genes: dengue hemorrhagic fever (16)
Evidence codes: IEA electronic annotation

Associated genes (13):
- Fcgr3 (Fc receptor, IgG, low affinity III): implicated via orthology, IEA based on FCGR2A (Hsa)
- Ifnl3 (interferon lambda 3): marker via orthology, IEA based on IFNL1 (Hsa)
- Cd209d (CD209d antigen): implicated via orthology, IEA based on CD209 (Hsa)
- Cd209e (CD209e antigen): implicated via orthology, IEA based on CD209 (Hsa)
- F2 (coagulation factor II): implicated via orthology, IEA based on F2 (Hsa)
- Fcgr2b (Fc receptor, IgG, low affinity IIb): implicated via orthology, IEA based on FCGR2A (Hsa)
- Ido1 (indoleamine 2,3-dioxygenase 1): marker via orthology, IEA based on IDO1 (Hsa)
- Cd209a (CD209a antigen): implicated via orthology, IEA based on CD209 (Hsa)
- Cd209c (CD209c antigen): implicated via orthology, IEA based on CD209 (Hsa)
- Gc (vitamin D binding protein): marker via orthology, IEA based on GC (Hsa)
- Mir146 (microRNA 146): marker via orthology, IEA based on MIR146A (Hsa)
- Cd209b (CD209b antigen): implicated via orthology, IEA based on CD209 (Hsa)
- Ifnl2 (interferon lambda 2): marker via orthology, IEA based on IFNL1 (Hsa)

Further genes annotated to more specific terms (7):
- Cd1d1 (CD1d1 antigen)
- Cd1d2 (CD1d2 antigen)
- Il21 (interleukin 21)
- Kir3dl1 (killer cell immunoglobulin-like receptor, three domains, long cytoplasmic tail, 1)
- Kir3dl2 (killer cell immunoglobulin-like receptor, three domains, long cytoplasmic tail, 2)
- Slc6a4 (solute carrier family 6 (neurotransmitter transporter, serotonin), member 4)
- Tap2 (transporter 2, ATP-binding cassette, sub-family B (MDR/TAP))
